GOMF_NADPH_DEHYDROGENASE_QUINONE_ACTIVITY
Homo sapiens, MSigDB 2026.2.Hs, GO molecular function

NADPH dehydrogenase (quinone) activity

Exact source: GO:0008753

Members (8):
AIFM2, CBR1, CBR3, CBR4, NQO1, RTN4IP1, VAT1, VAT1L
